# CARF (calcium responsive transcription factor)

Organism: Homo sapiens
Source: ChEA3, ARCHS4 co-expression library
Content: the 300 genes whose expression follows the factor's most closely across public RNA-seq samples

Co-expressed genes (300):
OR5BT1P, RPS12P10, FAM171B, FAM228B, CCDC122, TEX9, SPATA6L, EFCAB6, CFAP69, GLULP4, MARK2P10, FAM221A, NXNL2, INTU, U2AF2, ASPA, N4BP2L2, TCF23, MCF2L2, HTN1, ABCA9, LRRC59, LHFPL5, CCDC144A, AP4S1,
PKD1L2, ZNF713, OR7D2, CCDC169, ZNF471, KCNV1, TIGD1, NACC1, ZNF891, OLA1P3, FBXO15, PCDHA4, ZNF793, NPFFR1, HDGF, CCDC30, ZNF37BP, TMEM212, EFCAB3, SZRD1, EIF4G1, ZBTB8B, ZNF382, EIF5A, EPPIN,
CYP46A1, HCAR1, AGO3, CA5A, CFAP54, MORN3, ZNF774, ODF2L, TPH2, HNRNPAB, KIR3DX1, TMEM67, DCDC1, AHCY, WTIP, ZSCAN30, AKR1B15, KIF6, GANAB, DMAC2L, ACOT11, MBD5, RAB35, HELB, CCDC125,
NELFB, GALR1, TRAF7, WHAMMP3, YKT6, RAB1B, SEC61A1, TRIM73, PRPF19, FAM227A, CATSPERG, FRK, CYB5R5, ZNF37A, P4HB, GABPB2, RILPL1, F2RL3, RPAP2, PES1, MPV17L, UPF1, GTF2IRD2, IGFL4, DYNAP,
EFCAB12, ASB3, CLN5, BCAS4, LMNB2, ZDHHC15, TRIM28, HEATR4, DDHD1, LDHAL6CP, POU5F2, ACSL6, SLFN12L, SDF4, CAPS2, TSLIG3C, PPP5D1P, VARS1, APH1A, TMTC4, ADAMTSL3, MEIOC, LRRC57, TCAF2, TRAPPC3L,
ADAM32, ATAD3A, CA5B, AK9, TOGARAM2, ZNF383, FOXL2NB, HNRNPL, GTF2IP7, CFAP221, WDPCP, ZNF280D, BAG6, EFHC1, RGPD5, TTC7B, LINC02210, PRR23D1, CFAP92, ZNF431, POTEC, HTRA4, LRRC74B, TMED9, KIAA2012,
PRR23D2, SLC39A7, KCNB1, PRKCSH, TPD52L2, RPS6KA5, TKT, PSMD3, FSIP2, PHB1, MOGS, ZNF665, ATP1A4, CLUH, GK5, EIF3B, GPR137C, PPP1R14B, SLC71A3P, NPAP1, ADGRD2, ACBD7, PDZD7, MYLK3, TMEM266,
ZNF674, ARHGDIA, ZNF326, INO80C, PKM, EIF4H, CABP4, DELEC1, NOS1, ZNF519, KCTD19, MIPOL1, RPL8, GLIPR1L2, ZNF556, TMC2, SLC22A25, DNAL1, GADL1, SMG5, ZNF506, SND1, CYSLTR1, PCDHGA8, ZNF8,
EFCAB5, SHISA9, CFL1, KIAA1328, ADRM1, RAB5C, ERF, USP5, ADGB, FGF13, GNB2, YBX1, MGAT4C, ZNF562, EYS, SSRP1, WFDC1, XPNPEP3, PRDM5, ACTN4, STIP1, ATP9B, ZNF598, PLCB3, SLC4A2,
AKT1S1, NUGGC, DAZAP1, PIAS2, TMEM182, WDR5, STK33, IRAK1BP1, SPAG16, FLII, MOGAT3, TMEM236, TBC1D32, SCAI, IRAK1, CENPB, BSG, SNRPB, CCT7, FBXW10, TMEM105, PRRC2A, MAS1, ISY1-RAB43, TLCD2,
PTGR2, ATXN7L3, NCLN, PSMD2, MRPS17P1, PTPA, PCBD2, PLA2G4C, SPTLC3, IZUMO2, CHMP4B, HYKK, CARM1, SLC24A4, TCTN1, FER1L5, TCTN2, WDR1, SLC39A1, CANT1, IPO4, ZDHHC5, NME2, TRMT9B, CCDC144BP,
CCDC158, GCN1, CYP27C1, ARHGAP28, ZNF483, LRRD1, SFXN2, ZNF787, WHAMMP2, ANKLE1, SCAF1, LASP1, RCC2, CCDC90B, KPNB1, ZNF445, ZNF670-ZNF695, SCRIB, RSPH10B2, ZMYM6, LRRC36, ORC4, CNR2, TCEANC2, AKT1
